structural constituent of postsynaptic specialization
Macaca mulatta, Gene Ontology annotations

The action of a molecule that contributes to the structural integrity of a postsynaptic specialization.

Identifier: GO:0098879
Parent terms: is a structural constituent of postsynapse
Child terms with annotated genes: structural constituent of postsynaptic density (8)
Aspect: molecular function
Evidence codes: IEA electronic annotation

Genes annotated directly (1):
- RAPSN (receptor associated protein of the synapse): enables, IEA

Further genes annotated to more specific terms (8):
- DLG4 (discs large MAGUK scaffold protein 4)
- DLG1 (discs large MAGUK scaffold protein 1)
- DLG3 (discs large MAGUK scaffold protein 3)
- MPP2 (MAGUK p55 scaffold protein 2)
- SHANK3 (SH3 and multiple ankyrin repeat domains 3)
- TANC2 (tetratricopeptide repeat, ankyrin repeat and coiled-coil containing 2)
- DLG2 (discs large MAGUK scaffold protein 2)
- SHANK1 (SH3 and multiple ankyrin repeat domains 1)
